Factor: Q02080 (part 4 of 4)
Species: Homo sapiens
Database: GTRD 20.06
Method: at least one ChIP-seq meta-cluster of the factor in the promoter, -1000 to +100 bp from the transcription start site

Bound genes, continued:
SAAL1, ENSG00000154874, TBC1D1, RNA5SP152, RNASE4, ENSG00000250727, H2BC27P, ENSG00000279956, ZNF692, ZCCHC17, NUDT17, TNFRSF13C, TIGD2, AL157786.1, DMD, RNU2-37P, SNHG4, LOC101928053, STK4, BEST3, LRWD1, AC009495.3, JMJD4, CYTH1, MEIS1,
CAMK2D, ENSG00000271680, ENSG00000163156, THAP9-AS1, PEBP1, ENSG00000235084, SLC49A4, MYCBP2-AS1, PAK1, NLGN4X, CDKN2AIP, MED17, C5orf15, LOC105369908, ANKRD36BP2, SNORD84, KRTAP4-12, IVD, LLPH-DT, RNF103-CHMP3, ZNF699, DTNB, RPL7P50, H2BC21, HOXA5,
LOC105374042, NAF1, DLL1, LRRC74B, SPN, PDCD2, LINC01513, PRRC2A, AC117465.1, ENSG00000280073, AP005329.3, IGKV4-1, SLC66A2, AC067817.1, DDX23, SFTA2, PDIA5, IMMT, PALM, ENSG00000176222, LINC00487, PPP2CA, AC135371.1, PPP6R3, CHCHD2P1,
KPNA1, PHTF2, HEMK2, LMOD1, AC020922.4, CHML, GFI1, ZNF391, BPGM, RNU5F-1, AL157871.5, ENSG00000226819, KCNJ5-AS1, SARM1, TNK2, ZFAS1, H3C1, ILF3, CATSPERE, TRCR1, GGCX, ENSG00000274414, ENSG00000233155, POLR3G, SPINK4,
PRELID3A, LOC100129527, POLR2M, CLOCK, PI4KB, FAM81A, SLC2A1, HOMER1, ENTPD3-AS1, ENSG00000257155, IKZF3, XPO7, AL357140.2, MRPL10, THBS4-AS1, MRPS33, STXBP5L, SCIMP, MILR1, MAP2K5-DT, KAT5, SAMD12, PGS1, BMS1P4-AGAP5, KRTAP29-1,
INSIG1, DICER1, UTS2B, NEXN-AS1, SNAP47, Z98749.1, ENSG00000248693, BRD7, NOS3, MIGA2, ZCCHC2, CPD, TLR10, ENSG00000272752, RNU4-38P, CYTIP, RBM39, TRIP12, TRAJ32, GTF2E2, AP001432.1, IGLV3-9, HERPUD2, MAPKAPK5-AS1, NABP2,
PHB2, HSPE1-MOB4, INTS6-AS1, TAF1B, GBE1, DHRS9, FOXN2, DRC7, PLEKHA4, ENSG00000253227, KLRK1-AS1, SNX1, ENSG00000236021, AC007610.2, ENSG00000231154, DNAH1, PLEKHA7, AC012370.1, QPCTL, RNU12, SPG21, ZSCAN5A-AS1, GON7, DCAF8, TACO1,
UQCR10, NCBP3, LRRC17, MTMR14, TVP23A, TNNC1, ENSG00000248993, TMC8, ENSG00000004866, RNH1, OCIAD1, SRGAP1, MYOCOS, GOT2P7, POMC, ZMAT2, HSPB1, LYRM4, H3C6, ENSG00000232963, SRRM2-AS1, DNAJB13, AC103724.3, SNAP23, ECH1,
ITGB3BP, WDFY4, WDR31, PIK3R1, NKAPD1, CIAO2A, NSMCE1-DT, ENSG00000283467, FOCAD, LOC101928894, ENSG00000248503, AC005837.4, ZZEF1, AHRR, SPATA2, FBXO22, ZBTB40, POLR3D, SLC35B2, AC068295.1, POLR2F-AS1, PDE8A, SELL, AP2S1, PLEKHM2,
MADCAM1, MAN2C1, AL078645.1, ILK, GSDMD, DHX33, SEMA6A, STRA6, OR2I1, DCAF6, APMAP, ECE1-AS1, ENSG00000228236, LMBR1, ZNF460, ENSG00000228065, ARMC3, IQUB, SPINT1, HMGB3P27, AC051619.8, ADCYAP1, ST7L, MIR4453HG, FXYD5,
UCP2, MBNL2, SNX29P2, AGK, HIKESHI, CCNB3, NEK6, FAM66B, TFAP2E-AS1, LIME1, LOC127814295, PCGF1, Z82244.2, SMAD3, NKIRAS1, TRIB3, TBC1D24, ABALON, GEMIN6, VPS4B, WNK2, CEP135, DVL2, ENSG00000272146, NAA30,
TUT1, ENSG00000225975, ENSG00000251435, ENSG00000258017, LOC100128993, RBMS3-AS2, ENSG00000228327, URM1, SEPTIN7-DT, UBB, PNPLA8, ENSG00000277757, TMEM250, TTLL13, LOC124902860, UBALD2, ZNF688, ENSG00000225885, ENSG00000262099, ZNF544, PFN2, TSPAN3, AC010542.2, AP001021.3, LAMP1,
SNRPA1-DT, ENSG00000249116, RNF215, BMI1, RPL34P22, ENSG00000267416, PADI2, NADK, CCL22, AC097358.2, KLRC2, TNFRSF11B, FRMD6, LINC02044, MIR548AW, ENSG00000255471, SYVN1, RSRC1, SDC4, NUP62, ENSG00000203497, MAZ, TRBV13, CNTRL, PLAUR,
AC021678.2, TUBA1A, ENSG00000267002, PLCB1-IT1, NFYC, MYO1E, FUT8, ENSG00000240875, SAMMSON, ZNF3, METAP2, SH2D3C, TRIM33, TNF, ORAI3, RN7SL328P, PLAGL1, NCEH1, NIPBL, EIF2B2, CPA4, OGT, ENSG00000277752, TRIM59-IFT80, NUMBL,
MIR4999, CFLAR, TNFSF4, BPTF, SRI, BST2, HEMGN, TRA2B, IRF3, ENSG00000244879, DDX18, UBA3, CACYBP, SNORA50C, SF3B5, GATAD2B, SLC11A1, TMEM109-DT, KIR3DX1, CCDC28A, SNU13, NEURL4, AC119396.1, DMAC2, TLCD5,
METTL26, ENSG00000253364, CDK11B, PRC1, SLC27A2, ADAP2, E2F3, ZNF232-AS1, EHBP1L1, NDUFC2, PXN, ENSG00000278863, C2orf68, C5orf63, HFE, SLC2A4, ZNF503-AS1, CYREN, IBTK, DOCK7, H1-4, ENSG00000261832, ATP5PB, AC048383.1, PGM2,
LGALS8, VPS50, STAM2, LAGE3, CGRRF1, BMS1, SNORD58B, VTI1A, SMARCA2, GSN-AS1, BRF2, ENSG00000261220, B3GALT9, RNU2-42P, FAM9B, BHLHE40, SLC46A1, AP003354.2, SNRPD2, AL442638.1, MEOX1, WNT10A, ENSG00000226441, ENSG00000281769, LINC01816,
PSMB8, ENSG00000177822, RNU6-833P, RPL31P21, ENSG00000267140, PTCH1, SPTLC1, ARFIP1, RNU5B-4P, TRMT6, NFIA, SLC38A1, PDGFRL, DCBLD2, TGDS, NUS1, CSNK2B, KLRK1, MELTF-AS1, ENSG00000224614, ZNF497, ANKRD28, ARHGAP31, CSTF2T, MED24,
FCER2, LAPTM4B, KCNN1, MIR615, ZNF407, SNORA37, CCNYL1, ATP6V1G1P5, ESPNL, HNF1B, DCUN1D3, SCAMP5, AC012038.1, DNAJC25, ARF3, MIEF2, AP4M1, GSTP1, PDE4A, ENSG00000248161, ARIH1, DYNC2I1, MIR4288, GAN, SLC52A2,
RNASEK, AC067930.1, VANGL1, ENSG00000269533, AHCY, MDM2, HMGXB4, DEGS1, SSBP2, TECR, IL31RA, ENSG00000268723, ERCC6L2-AS1, ENSG00000235214, AC004917.1, NUDT5, ENSG00000236056, ESF1, PLEKHM1P1, ENSG00000260007, DARS2, RETREG3, DCN, KIZ, SLC15A3,
RN7SKP209, SELENOK, RIOK2, ENSG00000233255, VTRNA1-1, URB1, AC013762.1, ENSG00000240429, ATP8B1-AS1, LOC101926907, NDUFC2-KCTD14, SYNM, TRAJ49, RALBP1, FCRL3, VWA8-AS1, UCK2, CYP4X1, IFT38, MIR23A, SLC6A8, RIOK3, IGFN1, ENSG00000142539, MAPK1,
ENSG00000275069, TAF11, CLDN7, VSTM4, FBXL6, STK24, DDHD1, EIF4A2, RABGAP1L, AP3S2, CDK2AP1, ENSG00000133961, RNVU1-4, TTC9, AC009086.2, Z93241.1, GATB, EEF1A1P23, FGD6, RNU6-1, SLC16A3, PARAIL, ENSG00000250264, ZNF7, CDC25B,
ANP32E, HLA-C, LARGE1, CSDE1, CAPS2, MYO3B, MTMR4, FRYL, RPL4P6, RGS13, SELENOI, ABCB9, ENSG00000248587, RNF14, TEX9, TNIP2, PSMA8, BBS4, ENSG00000233529, OSER1, BTBD19, MFAP1, IGLV3-25, C16orf89, EFCAB5,
TAMM41, GCFC2, ASNSD1, LRRC41, SKAP2, QTRT2, NFATC1, HILPDA, ENSG00000248727, RAB43, ANKRD17-DT, RPL29, MRPS23, ETV6, MORF4L2, AL136309.4, HIBADH, ATG4B, LINC01980, RSRC2, VPS33B, INTS7, CDC50A, ZNF850, NFAT5,
U2SURP, MICALL1, ENSG00000272476, MYL12B, ZNF700, AC002480.1, GATM, SH3RF1, CBFA2T3, ABCC1, RPL23AP79, SSBP1, GNA15-DT, RABEP2, DIS3L, ATPAF2, CREB3L4, ENSG00000256950, ZNF568, ZSWIM8, CEP72, TIMM9, AC104996.1, DPP8, THTPA,
DAP, AC007663.3, WDR5, IMPDH2, SLC25A44, OTUD3, ENSG00000235790, RNU6-92P, ANKLE2, DAPP1, CDKN2B-AS1, AC040170.1, HARS1, ENSG00000187534, ATP6V1G1, KAT2B, WASF1, AK5, YIPF3, SRSF5, MARCHF6, MADD, VIM, GAS5, YTHDF1,
MADD-AS1, NUP54, TMEM87A, ARL1, HLA-DQB1-AS1, IFNAR2, RBFA, EIF3A, SCAMP3, CABLES2, KNTC1, SERTAD4, ENSG00000188002, TRMT13, YWHAQ, BAG1, REL, LRP4-AS1, ENSG00000156273, AURKAIP1, TRAJ12, PRMT5-DT, KANSL1L, SYK, SNTB2,
PXT1, WASHC2FP, EHBP1, ALG13, RASGEF1B, ENSG00000260650, DYRK3, SNORA26, SMAP1, SIPA1L1, ENSG00000226942, MYOM2, ZNF85, DUSP22, ZC3H3, MSMP, SUPT5H, CDYL, LINC01145, DNMT3A, AC092296.4, CWC27, DZIP1L, AF064858.3, SLC35A5,
ESYT2, NR2F1, CMAHP, CYP20A1, CYB5A, TXNIP, AC069213.1, MRPL48, HHAT, EFHC1, ZNF136, ASB16, ZNF696, LDC1P, PATZ1, SSBP4, ENSG00000271853, TENT5B, AC110769.2, CYTOR, YAF2, CRIPT, MIR5188, ENSG00000253553, GALNS,
AC010333.3, OTULINL, ENSG00000236107, DSCAML1, RPL23AP82, DUSP28, KIAA0930, TLR5, RCOR1, RNU6-720P, SAV1, TRUB2, OSGEP, DFFB, PSMF1, PCID2, ZMYM4, UBE2R2-AS1, ZNF296, ESPL1, AL357874.2, ACHE, C19orf48P, LOC105375903, AP001267.4,
C15orf62, ARL4C, B9D1, MAPK6, MT-TR, GCLC, PSMB9, SLC48A1, NUTF2, ENSG00000273154, CACUL1, MYBPHL, ENSG00000254638, TTC12-DT, SLC2A9, VPS26C, LINC-PINT, ETV1, ZNF804A, PRH1, GSPT2, SUGT1P3, VCF1, PLCXD2, ENSG00000271361,
AC136475.5, MYBBP1A, BOP1, HAGLR, LOC100420403, ADGRG1, AMPD3, SGK1, ITGAD, ZNF584, PANK3, SIRAL2, ARHGAP4, DDX39B, FBXO31, ENSG00000237947, PPP4R2, CCNE1, HMG20A, SIRLNT, LOC124901449, PDE7B, SNHG20, NENF, ENSG00000269590,
HNRNPUL1, ENSG00000272822, MRM3, POU2F2, NEK8, TTC14-DT, ENSG00000223650, TGM2, DNM1, ENSG00000257146, FICD, BCL3, VPS13B-DT, RPL7AP5, ENSG00000279257, SKAP1, PLEKHO1, ENSG00000176124, CDC123, UBA7, ENSG00000259080, MTM1, ERCC6, ZNF576, NDUFB8,
KLHL12, CDK14, MRTFB, SRP68, DZIP3, MIER1, AL136172.1, PPIL3, CHCT1, RBBP4, TOMM5, SPRY4, LINC02284, METTL14-DT, ENSG00000262322, TBC1D4, TRIM25, ENSG00000237298, PSMB10, ZNF561-AS1, LOC124905258, HMCN1, RNF213, ADA2, TREML2,
NDRG1, NFIB, PPP5C, KYAT1, AL121992.2, TRIM4, ASPH, NFKB2, LRIG1, ENSG00000224671, MSL3, ACACA, LY86-AS1, PILRB, RBM33, PIERCE1, MRPL38, NUDT3, LOC100652758, TLCD1, DENND4A, SLFN13, TWNK, HNRNPR, PNRC2,
MIR4536-1, ENSG00000258539, LCN8, SESN1, BRD2, NKX2-3, C9orf43, PABPC4L, LOC101927572, LOC124902571, SLC39A8, GCHFR, ENSG00000236318, ZMYM2, SPCS2, SRPRA, ZNF687, TEF, ZBTB4, ENSG00000275908, ZC3H12C, ENSG00000264538, MAP4K2, ENSG00000253669, C1orf159,
CD68, FPGS, IPPK, ENSG00000223745, AC092611.2, SLC41A1, RAB11FIP3, PTK2, TSLIG3B, MCUR1, PTOV1-AS1, RNU6-163P, MAP7D1, GPR137C, CLEC4A, ENSG00000245768, MRFAP1, CAND1, AC100791.2, SHOC2, WDR41, NKILA, AC040904.1, ENSG00000227036, BKGD,
CHTOP, SEPTIN5, GTF2H1, KATNBL1, SRFBP1, H1-1, ENSG00000255508, SMC4, LYVE1, ELL, EFNA3, TUBB2B, WDR26, USP2, PSTK, SREBF1, LINC00680, HNRNPDL, EIF4E3, SON, ISY1, ENSG00000228393, ENSG00000279259, SLC25A51, ENSG00000280367,
LXN, MAPK8, NDUFA9, AC103591.3, COQ9, PPP1R14B-AS1, STX3, RNU6-1331P, FAM21EP, ATP7A, ZNF717, SH3BGRL, TRIM34, HNRNPA2B1, UQCRH, ENSG00000233730, ATP10A, RBM47, CDK6-AS1, CCAR1, MRFAP1L1, ZNF559, SNHG17, PDCD6, MIR3945,
IDUA, TASOR2, ENSG00000229559, CCM2, PDZD7, PGM1, ALG3, PSMA1, RNU7-1, TMEM165, ENSG00000139323, CCPG1, UQCC4, RHOBTB3, PAPOLA, LINC00856, ENSG00000233098, METTL15, RIOK1, ENSG00000248571, GJA3, KMT2E, LSR, ECE1, PTGER4,
CDIPTOSP, WNT2B, FKBP1A, ENSG00000257433, DBI, NUDT13, POLR3A, ERP29, TRDMT1, EIF2A, ENSG00000258101, HEATR5A, TMEM68, ZNF79, MTBP, RNFT1-DT, PLA2G4E-AS1, MRRF, BLOC1S1, PTK2B, UBE2Q1, ENSG00000273155, SNORD28, RGS22, CTNNB1,
ZBTB25, GNE, PHOSPHO2, NSUN6, AP001062.2, STX16, ENSG00000246560, AGFG2, SLC25A3, GRSF1, MYL12A, DAZAP1, AC068205.2, RYR3, NUP210, ATAD2, COX6A1, COX7B, SPRY1, IFT56, MEGF8, PSPH, AP2A2, SAMD9, PDS5A,
XTBD1, AC022146.2, HIVEP2, ZNF384, ENSG00000233405, LINC00665, PPP1R8, RHOC, AC093904.1, ZNF793-AS1, LRRC8D, LZTFL1, MCF2L, ARPC4, EPHA4, ZNF585B, TNFRSF14, USP40, COX10-DT, DYNLL1, ENSG00000254979, LINC02593, ARMH3, HIGD2B, TLR6,
COPS8-DT, ENSG00000257139, CR1, KAZN, SCP2, BCAS3, NCOA7, EGFL7, FRAT1, ZNF654, ANLN, ENSG00000253477, HACL1, ADD3-AS1, DNAAF11, ENSG00000223791, AL136368.1, GTF2H3, NDE1P2, ZNF226, ADCK2, PDPR2P, RCSD1, AC008608.2, FAM187B2P,
DBNDD2, PCGF2, SOCS1, CTDSP2, CDK8, AC006238.1, UFM1, ENSG00000213172, ENSG00000231793, TSTD1, AC117473.1, AF127936.1, UBTF, ENSG00000248459, SH3BP2, TRABD, ERMN, AC016831.1, LINC01169, UBE2Q2P13, ZNF148, SLC7A7, LSM14A, ZNF510, SMARCE1,
CCDC138, MCM6, COQ4, ENSG00000276116, THUMPD3, INTS12, SLC25A36, MHENCR, DYNC1I2, RAD17, PPA2, GNL3, XPNPEP3, ANAPC1, AC025031.4, SHLD1, SIAH2, GSTO2, RPS3AP46, EID2, JAK3, ENSG00000246323, RTEL1, SNX17, ABCB7,
MZT2B, USP7-AS1, AXL, TNNI1, HERPUD1, RASSF3-AS1, RAP1GAP2, OPRL1, ZC3H7B, H2BC15, MRFAP1L2, GRINA, AC012313.9, CX3CR1, ARB2A, LRRC77P, ENSG00000259685, GVINP1, IRAG2, NME1-NME2, LOC124900501, SNTG2, PARPBP, SLCO2A1, TDP1,
CTBP1, ARV1, FKTN, ZNF217, EIF3D, HMGB3P14, TRIAP1, LOC105369728, ENSG00000257135, AC096649.1, FLJ38576, COG4, PPME1, AC008764.6, ITGA11, OAT, NMT2, DCAF13, ECI2, NUDT19, PANK2, ENSG00000260479, RPL36, LOC105375635, EPDR1,
MDP1, CENPU, SAMD11, LINC02015, TMEM248, BCDIN3D, TGS1, GLCCI1, DLC1, DNPEP, ERLEC1, CHAF1A, MB, AL157392.3, CNGA4, LOC730668, NDUFAF3, AFAP1L1, TCIM, ZNF436-AS1, GRK4, CEBPG, GARS1, RNU2-17P, TMEM167A,
LINC03017, HUWE1, MAPK1IP1L, AIDA, ENSG00000269054, ENSG00000253244, Z99774.1, LOC105369167, VPS52, GNAI2, UGT8, TMC1, DFFA, AHI1, PAMR1, H4C16, CLN8, TIPARP, R3HCC1, KPTN, LRRC40, MPP7, GNA15, 5S_rRNA, PSMC2,
ENSG00000279306, PYGB, ARID4B, ENSG00000280530, LTA4H, AC100830.2, VPS36, ABCD2, ATXN7L3, FKBP8, ATG5, ENSG00000249840, ATP6V1C2, ART5, TECPR1, CDC5L, MED27, DYM, ANKRD40, ZNF821, CHM, ENSG00000243440, AC004803.1, PARP1, STXBP4,
PLEKHM1, GHRL, CNOT11, AP000345.2, EDEM1, IWS1, TTC32, IFT74-AS1, AL359880.1, LRP11, ENSG00000250299, MIR7848, TIMM22, GPNMB, GRHPR, TMEM184B, AC100793.2, USP12, SPPL3, CCDC88B, ARPP19, ARMCX5-GPRASP2, ENSG00000239528, TTC8, STRN,
CDC73, DAG1, POLQ, PPP1R15A, PLEK, LINC01779, LINC01411, ARMH4, IL16, LINC01806, RNA5SP89, KHDRBS1, TSNAX-DT, SNX5, CNIH1, IRF1, DRC2, DEPP1, MXD1, HNRNPL, ZNF780B, MPLKIP, TNFSF15, RNU4-49P, SYNGR1,
AL353597.1, METTL17, TSPAN5, DIP2B, LINC01523, AL683887.1, EGLN1, SP140, ARAP1, ZNF764, PIGH, ENSG00000267360, TMEM259, ZNF524, ODAD1, CHMP1B, ENSG00000256966, MVD, MAMSTR, ZNF669, MIR133A1HG, HEXA-AS1, RBM26-AS1, CHPF, RNU6-1224P,
MTX1, ULK3, BAG6, TMA7, ARHGAP45, TRAJ50, GPHN, ENSG00000251396, KMT5C, TTC38, EME2, ENSG00000233797, FAM167A, NDUFS3, LINC00589, AC125257.1, AURKA, ITPR1, ADD1, ACADSB, ANK2, ALOXE3, ZNF692-DT, RHEB, AP4E1,
LINC00635, ZNF232, DHX32, AKR1A1, RASGRP1, FALEC, SCAMP4, LNCBRM, ENSG00000224407, TIMM23B, ERCC4, LOC124902629, LRRC26, SORBS3, ENSG00000230438, FOXRED1, ARID5A, TBC1D9-AS1, CDKAL1, ACOT13, UBE2T, ZNF580, MMEL1, PTPRD, HPS1,
PIP4K2B, LRRC27, AJUBA, GPATCH2L, LINC00926, SLC25A42, YY1AP1, VGLL2, ENSG00000240535, LAMC1, RGL2, NAMPT, AC092944.1, ENSG00000241907, ANAPC16, MLF2, ANGPTL3, LINC00620, ENSG00000263809, CHKA, PCNA, RPL19, RHOXF1-AS1, TXNRD1, PEBP4-AS1,
PRRG4, DEAF1, HBS1L, HNRNPA3P16, ENSG00000272869, CAND2, PPFIA3, HUS1, ENSG00000255727, ENSG00000250629, CHD8, ARMC6, GTF2H4, AHSA1, BLK, DERL2, ENSG00000239524, RNU6-610P, ZNHIT3, SIRPB1, TPM4, ABT1, STMN3, C11orf98, LRRC8C,
LINC01508, ATP11C, DRG2, GNB5, PPP6R1, PSMB7, RPPH1, PIGC, UTP11, ENSG00000115239, AC008894.1, SMURF1, ZBTB38, BAZ1A, IFIT3, PYGO2, ENSG00000267322, RNU4-1, DNAJA4, AC126696.1, RNU7-18P, SMAD9, CMTR1, CHIT1, RIGI,
GYG1, SMG6, DNAJB2, RAB30, RFX5, ENSG00000246982, DNAJC2, TMX2, AC242426.3, N4BP2, KLF10, DNAAF5, CEACAM19, HEY1, IGF2BP3, MTMR2, HDAC7, VPS37B, AL450263.1, ZNF350, TMA16, CD180, RSPH14, TDP2, CAST,
NARS1, AFTPH, ZFP64, MAB21L3, RNASEK-C17orf49, TRAPPC12, KLHL30, LRRC4, ERMAP, SLC9A3-OT1, WDR74, PCSK4, ENSG00000122043, ABHD17C, IGHV3-63, FLJ46284, YTHDC1, FAHD1, ENSG00000203648, ENSG00000229862, NDUFAF8, BRSK1, OR6X1, CCT6A, RAD50,
MCTP2, TBC1D17, LCP1, LNC-LBCS, CSHL1, ENTPD4, MIR4256, TBC1D5, ARHGAP9, GPATCH3, ENSG00000232504, AC007556.1, PIK3CG, LAX1, BIRC2, ZNF233, PAG1, IKZF1, UBQLN1-AS1, CCNT2, LINC01275, TRAPPC2B, AL139099.4, CYB5R3, LINS1,
BLNK, ENSG00000278861, INTS10, ENSG00000277496, ITPK1, IGLV3-19, WDR24, IFI6, ELK4, LTB, LRFN4, KAT2A, ENSG00000272834, RPL32P23, OAZ3, DOK2, ENSG00000251209, RFX2, NDUFA2, PNRC1, TRAK1, LOC101927687, PHKA1, LINC02644, MIR7849,
SIPA1L3, JCHAIN, TEX41, TBC1D9, NR6A1, SCARF1, LINC00528, BCL9L, ARMC9, MRPL21, AC012368.1, ATP6V1G2-DDX39B, ZMYND8, AC073896.4, DLL3, TM7SF3, OLR1, ATP11A, GDAP1, WASHC5, RAPGEF1, MAK16, NUP50-DT, RNA5SP493, GOLGA8M,
SSR1, RTTN, TACC1, FZD1, ENSG00000259347, FBXO46, TPM2, ZNF35, RPS15AP29, ENSG00000261242, ENSG00000268173, SLC6A6, AC067852.3, RHCE, SMIM2-AS1, TPK1, GBGT1, RPS6KA3, ENSG00000281741, MIR1207, AC083843.2, MIRLET7F1, SCML4, RABIF, LOXL2,
CDT1, MND1, AUNIP, AF111167.1, TMEM126B, HNRNPUL2-BSCL2, CCT3, PSMA3-AS1, HEG1, NINJ2, PPEF1, TAMALIN, TRIM13, CASC18, AL121790.2, ENSG00000260493, MEF2D, EEF1A2, ITGB2, ENSG00000251079, AC242426.2, FMO4, ACOT2, AC002310.4, ZSWIM6,
SEMA4B, ARL6IP4, ENSG00000279771, SSH2, ENSG00000279368, TERF2, CEP112, SH3BGR, KRABD4, SYS1-DBNDD2, NUMA1, SLCO6A1, TRDV2, GOSR1, FASTKD2, ENSG00000255093, PEX11B, WDR7, RERG-AS1, GGCT, ENSG00000272894, MAP4K3-DT, ZNF787, FAM204A, AC074032.1,
MPDU1, PIGBOS1, PTPN11, PDCD6IP, STAG1, AHCYL2, ENSG00000256028, ENSG00000264545, ACAA2, KDELR1, RNU6ATAC32P, UST, MBNL1-AS1, KMT2B, TMBIM1, ANKRD26P4, SLCO5A1-AS1, MIB1, ZBED4, KIFC1, UGGT1, DECR2, MCRS1, INTU, IFRD1,
LEO1, OCEL1, ARHGEF7, IDH2, RIBC1, MIR4437, AIFM1, ENSG00000223653, RPA3, SLC35D4, RNU6-1096P, BRWD1, PHC2, ZFAND4, ERICH6, CCL3, POLR3E, PLEKHB1, AC006116.9, ERLIN1, LOC105372705, TYW2, SNHG1, BCL7A, ENSG00000226022,
RNU6-9, PPP1R15B, EMP1, GOLPH3, AL157400.5, WEE1, COA8, FAM66C, REST, ENSG00000246889, MRPS16, LRRC58, AL031123.2, LOC100132524, DMWD, AC012213.4, IGLV5-45, LINC01409, DMTF1, THEM4, GLOD4, PARP10, AC099552.3, SELENOH, TRAJ7,
KLHDC9, POM121, SLAMF6, DNTTIP2, AL392046.1, VAMP7, CIB2, ZNF573, IFNA20P, NDFIP2-AS1, IGKC, AL137856.1, DAAM1, TAF13, ENSG00000253535, CD109, ENSG00000257052, LINC00667, HNRNPC, ARHGEF37, TLK2, AP1S3, LOC102723701, ZNF557, H2BC17,
MPHOSPH10, DVL1, THSD4, AC079760.1, TMEM260, BBIP1, SKIC3, RBBP6, PAFAH2, ACTB, PCBP1-AS1, NR4A2, ENSG00000261067, AL133445.2, AL139424.1, PLPBP, ZDHHC6, PLK1, MACC1, RN7SL558P, ENSG00000277715, DIDO1, USP37, TMX4, PRPF3,
DPP9, LINC00877, ARFGAP1, ODAD4, BAZ1A-AS1, NAGLU, HSD17B6, CACNA2D4, H6PD, PSMB8-AS1, TTC23L, ENSG00000227946, RAD23B, HOMEZ, CCP110, AC002470.1, CTSB, NRP1, RCOR3, AL121672.1, TRPM8, MRPL54, FSIP1, ZBED5-AS1, UNC93B1,
ENSG00000201395, ORC4, ATF6-DT, ESRRA, CD4, CCNL1, IL18RAP, NOL9, DDX31, CHST10, AL158152.2, SLC19A1, ENSG00000279699, SLC10A2, U2SURP-AS1, ARHGEF17, ENSG00000137843, AC011840.3, TPMT, ENSG00000176700, HEATR3, SLC35F1, AC084809.1, MKRN1, MRPL44,
ANKRD17, ANKRD33BP1, IGLV6-57, HOXC4, RNU6-797P, SGSH, MIR584, UTP3, AMZ2, TRAPPC2, LOC124904546, S1PR4, AC118553.1, TM2D3, NKG7, ENSG00000203761, H3-3B, CCDC18, ZCRB1, ENSG00000278324, MAPK6-DT, THAP5, ACTR3C, PPP2R5A, ZNF542P,
LOC124902923, CEP350, TMEM18-DT, MPZL1, HADHA, ZUP1, AC104564.2, ZMYM1, C1QTNF7, FHOD3, ENSG00000270149, MFN2, MAP1LC3B, ACRBP, TIGD6, TMPO, ENSG00000279198, ENSG00000279140, PTRHD1, PSMC3IP, FKBP3, SORBS1, ENSG00000250432, CLDN6, NRSN2-AS1,
CIRSR, ENSG00000279901, SLC20A2, AC091820.2, SH3KBP1, ANP32B, ITGB5, FGL2, NOP16, AC011450.1, HNRNPF, PIH1D1, CCDC174, RBM45, MOSPD1, ENSG00000223725, IFT88, POMP, EHD1, ENSG00000235354, ADSS1, LPP, ITFG2-AS1, TRAJ40, ENSG00000280014,
NBPF14, SP100, TMC6, ADIPOR2, ZNF875, SIDT2, OVOL1-AS1, ZNF8, ENSG00000244167, UNC45A, DCPH1, SNRPD3, LYRM2, ZYG11A, AC009464.1, NAA25, OTUD5, PLEC, PYHIN1, MDFIC, MT-ND4L, ZNRD2, POLR1C, MIR3680-1, PIK3CA,
JAGN1, PROX1-AS1, VPS51, LGALS3, CMC2, SFI1, ENSG00000254536, AL021408.1, MED19, ZP3, SERPINF1, MOG, COPZ1, RETREG1, MSL2, KLHL25P1, CLASRP, FRS3, RNF6, GPR34, KAZALD1, C11orf68, AC073964.1, FAM174C, AC009127.1,
ENSG00000279781, RGL1, RELB, LINC02028, SLC35F5, GGA3, ZNF277-AS1, LINC03227, CCDC91, CWF19L1, KLHDC2, WDR91, SLC2A12, HJURP, MBLAC2, POLDIP3, LINC01010, TMEM101, ENSG00000240759, RPL8, PHACTR1, C2CD2, ACP1, CRYL1, ARID2,
LDLRAD3, ZBED2, ARFRP1, SET, SLC2A9-AS1, NRG4, TPR, ZFP91, DHDDS, CDK1, UFL1, ENSG00000266929, CIITA, EIF3K, ECT2, NOC3L, ALG10B, SUSD3, RNU6-8, CYP1A1, NDUFAF4, MAD1L1, ENSG00000231292, EGR2, ENSG00000269737,
RAD51AP1, AC009133.4, TPT1, CYBA, CHD4, SDHAF3, TAT-AS1, ITGA7, EFCAB3, ELMO2, ENSG00000271784, COX4I1, AP1AR, SHQ1, MMRN1, RN7SL1, SRC, RTP1, STX1A, PGGT1B, TELO2, ENSG00000251015, BUD13-DT, AL139246.4, MORF4L1,
ZNF608, ENSG00000214559, ENSG00000279430, ZEB1, AC129492.2, STAG3L3, CSNK1A1, ENSG00000224358, COLEC10, ENSG00000256206, MIR4710, AL135818.1, COMMD1, UFSP2, BAZ2A, LRRC61, CCNG2, METTL5, MAP3K7, HSP90AB3P, GLIPR1, RGS18, SERPINA9, SFT2D1, GSAP,
SERPINB1, STX2, H3C9P, AC093484.2, NGLY1, TNS1, UBE2V1, UVRAG, HSPA6, AL136537.1, ENSG00000226803, MIR7852, ZGRF1, RNU6-1158P, NHSL1, AC048341.2, FUNDC2, SEC14L1, TRAF3IP3, ZNF675, LMO4, TMEM79, TRAV14DV4, CCNC, CCT4,
LMBRD1, C12orf76, PPFIBP2, DENND6A, ENSG00000259641, TOMM40L, ENSG00000258754, ENSG00000258325, ENSG00000213160, ENSG00000233117, WDR44, HAUS2, MPP1, STAG1-DT, CCDC117, AC106028.2, GEM, QTGAL, STON1-GTF2A1L, PRPF39, SYF2, ENSG00000268061, UNC5B-AS1, LEF1, SWAP70,
SEPTIN2, TFAP4, AC124276.1, ARF4, AC026583.1, AC004771.4, THOC2, TATDN1, PAK2, CHRAC1, SPRING1, AL117336.1, WDR25, ENSG00000242154, TXNDC11, NMNAT1, RMND1, STIM1, PTPRR, PLAA, AC091493.1, COCH, AL359232.1, ENSG00000259863, YKT6,
PHLPP1, ATG2A, FNDC3B, PBDC1, SLC18B1, AC084082.1, LOC105375861, NOXA1, ENSG00000236278, RNU6-212P, TTC21B, JUND, LSM4, FNDC1, PBX2, SPATS2, GSK3B-DT, TBC1D8, OSBPL10, MIR128-1, PIK3C2B, FLOT2, TAB2, CYTH4, KATNB1,
SEMA7A, FGFR1, DTD1, B3GAT3, KLRG1, MBTPS1, SOX2-OT, ENSG00000268267, ZNF160, AC008760.2, ZFAND5, KDM5D, CBX3, RNU6-645P, TP53RK, TTYH3, MTHFR, LINC01562, CHST8, TAGLN2, PTGES3L, KCNQ5, BEGAIN, NT5C3A, CEP83-DT,
DRD2, RNU6-682P, GIRGL, CD84, PHAX, MIR99AHG, EEF1AKMT3, C1RL-AS1, SHROOM3, MYRF, C14orf119, COX7A2L, MEF2A, ENSG00000281348, MIRLET7I, RPS18P5, LINC02633, ENSG00000257345, BTBD7, STAT5A, TPRG1, DALRD3, SNORA80D, COA6-AS1, MLST8,
NYAP1, PRR18, EPOR, ENSG00000274322, ENSG00000235924, CUX1, TPRN, CPVL-AS1, MEMO1P4, ATXN2L, HILPDA-AS1, ENSG00000213904, DNAJB9, ZNF518A, MYO3B-AS1, AC254633.1, SLC15A4, PHF24, CEP120, MOB1A, ZSCAN16-AS1, ENSG00000256810, LST1, PHYH, CD19,
CAPRIN1, AL121845.4, PCF11, ENSG00000271569, MAK, S100A4, ATP5MGP7, LINC01781, CPEB2, TRAJ10, ENSG00000233626, ZNF84-DT, KLF2, DUSP14, BDNF, NBN, ALKBH8, SPNS1, P2RY12, ADGRF3, MBNL1, CASTOR3P, NOTCH4, ZNF502, CD79A,
SUCLG1, PXMP4, ENSG00000225511, TLR9, MEA1, PLS1, ENSG00000279602, MAGOHB, MTRF1L, LILRB1, FCRLB, ENSG00000254240, CARD10, TCTA, CDC42BPB, ANKRD44, WWC3, RASSF5, LEMD3, SOCS3, ENSG00000231369, CDHR1, WDR47
